COP9 signalosome
Drosophila melanogaster, Gene Ontology annotations

A protein complex that catalyzes the deneddylation of proteins, including the cullin component of SCF ubiquitin E3 ligase; deneddylation increases the activity of cullin family ubiquitin ligases. The signalosome is involved in many regulatory process, including some which control development, in many species; also regulates photomorphogenesis in plants; in many species its subunits are highly similar to those of the proteasome.

Identifier: GO:0008180
Synonyms: COP9 complex; CSN
Parent terms: is a nuclear protein-containing complex
Aspect: cellular component
Evidence codes: IBA biological aspect of ancestor; IDA direct assay; IEA electronic annotation; IPI physical interaction; ISS sequence or structural similarity; NAS non-traceable author statement

Genes annotated directly (11):
- alien (alien): part of, IDA PMID:10531038; IPI with CSN5 PMID:10531038; IPI with CSN7 PMID:10531038; NAS PMID:10531038; 1 more
- CG17059 (uncharacterized protein): part of, ISS
- CSN1a (COP9 signalosome subunit 1a): part of, NAS PMID:10531038; IBA; ISS PMID:10531038
- CSN1b (COP9 signalosome subunit 1b): part of, NAS PMID:10531038; IBA; ISS PMID:10531038
- CSN3 (COP9 signalosome subunit 3): part of, NAS PMID:10531038; IBA; ISS PMID:10531038
- CSN4 (COP9 signalosome subunit 4): part of, IPI with CSN7 PMID:10531038; NAS PMID:10531038; IBA
- CSN5 (COP9 signalosome subunit 5): part of, IDA PMID:10531038; NAS PMID:10531038; IBA
- CSN6 (COP9 signalosome subunit 6): part of, NAS PMID:10531038; IEA; IBA; ISS PMID:10531038
- CSN7 (COP9 signalosome subunit 7): part of, IDA PMID:10531038; IPI with alien PMID:10531038; IPI with CSN5 PMID:10531038; IPI with CSN4 PMID:10531038; 4 more
- CSN8 (COP9 signalosome subunit 8): part of, NAS PMID:10531038; IDA PMID:18298797; IEA; IBA
- drk (downstream of receptor kinase): part of, IBA
